Bryant-Li-Bhoj neurodevelopmental syndrome
Mus musculus, Alliance of Genome Resources disease annotations

An autosomal dominant intellectual developmental disorder that is characterized by developmental delay / intellectual disability (typically in the severe range) and nonspecific craniofacial abnormalities.

Identifier: DOID:0051010
Parent terms: is a autosomal dominant intellectual developmental disorder
Child terms with annotated genes: Bryant-Li-Bhoj neurodevelopmental syndrome 1 (1); Bryant-Li-Bhoj neurodevelopmental syndrome 2 (1)
Evidence codes: IEA electronic annotation

Associated genes (16):
- H3c15 (H3 clustered histone 15): implicated via orthology, IEA based on HHT1 (Sce), HHT2 (Sce)
- H3c1 (H3 clustered histone 1): implicated via orthology, IEA based on HHT1 (Sce), HHT2 (Sce)
- H3f3c (H3 histone, family 3C): implicated via orthology, IEA based on HHT1 (Sce), HHT2 (Sce)
- H3c13 (H3 clustered histone 13): implicated via orthology, IEA based on HHT1 (Sce), HHT2 (Sce)
- H3f3b (H3.3 histone B): implicated via orthology, IEA based on HHT1 (Sce), HHT2 (Sce)
- H3c3 (H3 clustered histone 3): implicated via orthology, IEA based on HHT1 (Sce), HHT2 (Sce)
- H3c14 (H3 clustered histone 14): implicated via orthology, IEA based on HHT1 (Sce), HHT2 (Sce)
- H3f4 (H3.4 histone, cluster member): implicated via orthology, IEA based on HHT1 (Sce), HHT2 (Sce)
- H3c2 (H3 clustered histone 2): implicated via orthology, IEA based on HHT1 (Sce), HHT2 (Sce)
- H3c4 (H3 clustered histone 4): implicated via orthology, IEA based on HHT1 (Sce), HHT2 (Sce)
- H3c11 (H3 clustered histone 11): implicated via orthology, IEA based on HHT1 (Sce), HHT2 (Sce)
- H3c10 (H3 clustered histone 10): implicated via orthology, IEA based on HHT1 (Sce), HHT2 (Sce)
- H3f3a (H3.3 histone A): implicated via orthology, IEA based on HHT1 (Sce), HHT2 (Sce)
- H3c7 (H3 clustered histone 7): implicated via orthology, IEA based on HHT1 (Sce), HHT2 (Sce)
- H3c6 (H3 clustered histone 6): implicated via orthology, IEA based on HHT1 (Sce), HHT2 (Sce)
- H3c8 (H3 clustered histone 8): implicated via orthology, IEA based on HHT1 (Sce), HHT2 (Sce)
